TUSC2 (Homo sapiens): relations recorded in curated interaction databases

TUSC2 interacts with ABL1 (IntAct) [PMID 17486070]; ADAD2 (BioGRID) [PMID 33961781]; AGPAT2 (BioGRID) [PMID 33961781]; AP5Z1 (BioGRID) [PMID 33961781]; AQP12B (BioGRID) [PMID 33961781]; ARFIP1 (BioGRID) [PMID 33961781]; ARMH1 (BioGRID) [PMID 33961781]; CDK15 (BioGRID) [PMID 33961781]; CDK5 (BioGRID) [PMID 33961781]; CHIA (BioGRID) [PMID 33961781]; CYP2W1 (BioGRID) [PMID 33961781]; DNAJB12 (BioGRID) [PMID 33961781]; DNAJB14 (BioGRID) [PMID 33961781]; DNAJC11 (BioGRID) [PMID 33961781]; EBLN2 (IntAct/BioGRID) [PMID 17353931]; EDRF1 (BioGRID) [PMID 33961781]; EIF2A (BioGRID) [PMID 33961781]; ELMO3 (BioGRID) [PMID 33961781]; ENDOG (BioGRID) [PMID 33961781]; F12 (BioGRID) [PMID 33961781]; FBXL16 (BioGRID) [PMID 33961781]; FBXL19 (BioGRID) [PMID 33961781]; FHL5 (IntAct/BioGRID) [PMID 32296183]; GALNT9 (BioGRID) [PMID 33961781]; GPAT2 (BioGRID) [PMID 33961781].
TUSC2 interacts with GTF2H4 (BioGRID) [PMID 33961781]; HGS (BioGRID) [PMID 33961781]; HPS6 (BioGRID) [PMID 33961781]; HSPA4 (BioGRID) [PMID 33961781]; HSPA4L (IntAct/BioGRID) [PMID 17353931, 33961781]; HSPA8 (BioGRID) [PMID 33961781]; HSPH1 (BioGRID) [PMID 33961781]; INF2 (BioGRID) [PMID 33961781]; LAMTOR1 (BioGRID) [PMID 33961781]; LRBA (IntAct/BioGRID) [PMID 17353931]; LRRC10 (BioGRID) [PMID 33961781]; LRRC8E (BioGRID) [PMID 33961781]; MAGEA11 (HPRD) [PMID 16189514]; MAPK9 (BioGRID) [PMID 21988832]; MAX (BIND) [PMID 12808131]; MDFI (IntAct/BioGRID) [PMID 25416956, 29892012, 32296183]; MESP2 (BioGRID) [PMID 33961781]; MYC (BIND) [PMID 12808131]; NAGS (BioGRID) [PMID 33961781]; NDRG2 (BioGRID) [PMID 33961781]; NEDD4 (BioGRID) [PMID 35167936]; NMT1 (BioGRID) [PMID 33961781]; NMT2 (BioGRID) [PMID 33961781]; NOXO1 (BioGRID) [PMID 33961781]; NPRL3 (BioGRID) [PMID 33961781].
TUSC2 interacts with NSUN5P2 (BioGRID) [PMID 33961781]; PCBP4 (BioGRID) [PMID 33961781]; PCP4 (BioGRID) [PMID 33961781]; PNMA6A (BioGRID) [PMID 33961781]; PNPLA5 (BioGRID) [PMID 33961781]; PRODH (BioGRID) [PMID 33961781]; RAPSN (BioGRID) [PMID 33961781]; RBPMS (IntAct/BioGRID) [PMID 25416956, 29892012]; RECQL4 (BioGRID) [PMID 29229926]; RFFL (BioGRID) [PMID 33961781]; RIGI (BioGRID) [PMID 32513696]; SGO2 (IntAct/BioGRID) [PMID 17353931]; SGTA (BioGRID) [PMID 33961781]; SH2D3A (BioGRID) [PMID 33961781]; SOHLH1 (BioGRID) [PMID 33961781]; SPG11 (BioGRID) [PMID 33961781]; TAF1 (BIND) [PMID 12808131]; TAF6L (BioGRID) [PMID 33961781]; TAF8 (BioGRID) [PMID 33961781]; TPGS1 (BioGRID) [PMID 33961781]; TTC1 (BioGRID) [PMID 33961781].